Structure: P1.aa
Species: Caenorhabditis elegans
Database: WormBase anatomy annotations
Description: post-embryonic cell of pedigree P1.aa
Identifier: WBbt:0007207
Parent terms: is a post-embryonic cell

Genes expressed here (1):
- pag-3 (Zinc finger protein GFI1 homolog pag-3): WBPaper00005229
